# Golgi organization

Organism: Drosophila melanogaster
Source: Gene Ontology annotations
Aspect: biological process
Evidence codes: IBA biological aspect of ancestor; IEA electronic annotation; IGI genetic interaction; IMP mutant phenotype; ISS sequence or structural similarity; NAS non-traceable author statement

A process that is carried out at the cellular level which results in the assembly, arrangement of constituent parts, or disassembly of the Golgi apparatus.

Genes annotated directly (55):
- GPHR (Golgi pH Regulator): involved in, IMP PMID:24357227
- Zw10 (Zeste-white 10): involved in, IMP PMID:22685323
- Cog7 (Component of oligomeric golgi complex 7): involved in, IMP PMID:22946051; NAS PMID:31381138; IBA
- Cog4 (Component of oligomeric golgi complex 4): involved in, NAS PMID:31381138; ISS; IBA
- Cog3 (Component of oligomeric golgi complex 3): involved in, NAS PMID:31381138; ISS
- Tango6 (Transport and Golgi organization 6): involved in, IMP PMID:16452979
- wnd (wallenda): involved in, IMP PMID:21847093
- CG9356 (uncharacterized protein): involved in, IEA; IBA
- TER94 (Transitional endoplasmic reticulum 94): involved in, IMP PMID:10656772
- Tango5 (Transport and Golgi organization 5): involved in, IMP PMID:16452979; IBA
- Pld (Phospholipase D): involved in, IMP PMID:17156430
- dop (drop out): involved in, IMP PMID:24803657
- RhoGAP1A (Rho GTPase activating protein at 1A): involved in, IMP PMID:21847093
- Tango8 (Transport and Golgi organization 8): involved in, IMP PMID:16452979
- Erk7 (Extracellularly regulated kinase 7): involved in, IMP PMID:21847093
- sau (sauron): involved in, IMP PMID:24786584; IBA
- Pkc98E (Protein C kinase 98E): involved in, IMP PMID:21847093
- mbt (mushroom bodies tiny): involved in, IMP PMID:21847093
- Use1 (Unconventional SNARE in the ER 1): involved in, IMP PMID:16452979
- CG10177 (uncharacterized protein): involved in, IMP PMID:21847093
- Myb (Myb oncogene-like): involved in, IMP PMID:21847093
- Ir48c (Ionotropic receptor 48c): involved in, IMP PMID:16452979
- CG10738 (uncharacterized protein): involved in, IMP PMID:21847093
- stg (string): involved in, IMP PMID:21847093
- fws (four way stop): involved in, NAS PMID:31381138
- Rint1 (RAD50 interactor 1): involved in, IMP PMID:22685323
- CG4041 (uncharacterized protein): involved in, IMP PMID:21847093
- Snap29 (Synaptosomal-associated protein 29kDa): involved in, IMP PMID:25551675
- Ire1 (Inositol-requiring enzyme-1): involved in, IMP PMID:21847093
- Klp61F (Kinesin-like protein at 61F): involved in, IMP PMID:16452979
- Rab40 (Rab40): involved in, IMP PMID:34469730
- hppy (happyhour): involved in, IMP PMID:21847093
- Golgin84 (Golgin-84): involved in, IEA; ISS; IBA
- Cad96Ca (Cadherin 96Ca): involved in, IMP PMID:21847093
- Tango4 (Transport and Golgi organization 4): involved in, IMP PMID:16452979
- ecd (ecdysoneless): involved in, IMP PMID:11514618
- Gmap (Golgi microtubule-associated protein): involved in, IMP PMID:16904228; IBA
- Tango2 (Transport and Golgi organization 2): involved in, IMP PMID:16452979; IBA
- comt (comatose): involved in, IMP PMID:11514618
- eIF3m (eukaryotic translation initiation factor 3 subunit m): involved in, IMP PMID:16452979
- Cog6 (Component of oligomeric golgi complex 6): involved in, NAS PMID:31381138; IBA
- Sec23 (Secretory 23): involved in, IGI with ecd PMID:11514618
- atl (atlastin): involved in, IMP PMID:19341724
- Syx16 (Syntaxin 16): involved in, IEA
- Cog1 (Component of oligomeric golgi complex 1): involved in, NAS PMID:31381138; ISS
- p115 (p115): involved in, IMP PMID:12876273
- Pi4KIIalpha (Phosphatidylinositol 4-kinase II alpha): involved in, IMP PMID:24413170; IBA
- Cog8 (Component of oligomeric golgi complex 8): involved in, NAS PMID:31381138
- fwd (four wheel drive): involved in, IMP PMID:24413170
- rod (rough deal): involved in, IMP PMID:22685323
- Cog2 (Component of oligomeric golgi complex 2): involved in, NAS PMID:31381138; IEA; ISS; IBA; 1 more
- GM130 (Golgi matrix protein 130 kD): involved in, IGI with ecd PMID:11514618; IMP PMID:24835455; IBA
- Grasp65 (Grasp65): involved in, IMP PMID:15975913; IBA; IEA
- Tango1 (Transport and Golgi organization 1): involved in, IMP PMID:16452979
- garz (gartenzwerg): involved in, IMP PMID:22349697; IBA

Genes annotated directly: involved in, IBA (19):
ATP8B, CG17207, CHOp24, CG9308, CG8230, CG31787, p24-2, prd1, p24-1, CG8841, bai, loj, CG32087, Surf4, CG17883, eca, CG6569, Vps51, opm

Complexes and other annotated entities (1):
- COG tethering complex: involved in, NAS PMID:31381138

Further genes annotated to more specific terms (6):
Ccm3, Yip1d1, Vamp7, Sec22, Bet1, Vti1a

Identifier: GO:0007030
Synonyms: Golgi apparatus organization; Golgi organisation
Parent terms: is a organelle organization; part of endomembrane system organization
Child terms with annotated genes: vesicle fusion with Golgi apparatus (6); Golgi inheritance (1); Golgi reassembly (1)
